# cellular response to macrophage colony-stimulating factor stimulus

Organism: Macaca mulatta
Source: Gene Ontology annotations
Aspect: biological process
Evidence codes: IEA electronic annotation; ISS sequence or structural similarity

Any process that results in a change in state or activity of a cell (in terms of movement, secretion, enzyme production, gene expression, etc.) as a result of a macrophage colony-stimulating factor stimulus.

Genes annotated directly (1):
- PDE2A3: involved in, ISS

Genes annotated directly: involved in, IEA (4):
CSF1R, DCSTAMP, FER, PDE1B

Further genes annotated to more specific terms (1):
- CSF1 (colony stimulating factor 1)

Identifier: GO:0036006
Synonyms: cellular response to M-CSF stimulus; cellular response to macrophage colony-stimulating factor
Parent terms: is a response to macrophage colony-stimulating factor; is a cellular response to cytokine stimulus
Child terms with annotated genes: macrophage colony-stimulating factor signaling pathway (2)
